Organism: Drosophila melanogaster
Source: Alliance of Genome Resources disease annotations
Evidence codes: IEA electronic annotation

Associated genes (1):
- Rbsn-5 (Rabenosyn-5): implicated via orthology, IEA based on RBSN (Hsa)

Disease: Kariminejad neurodevelopmental syndrome
An autosomal recessive intellectual developmental disorder characterized by global developmental delay with delayed walking by a few years, speech delay, and impaired intellectual development that has material basis in homozygous mutation in the RBSN gene on chromosome 3p25.
Identifier: DOID:0061158
Synonyms: KAREVS; KARIMINEJAD-REVERSADE NEURODEVELOPMENTAL SYNDROME
Parent terms: is a autosomal recessive intellectual developmental disorder
